Organism: Mus musculus
Source: miEAA, NPInter mature

microRNAs (12):
mmu-miR-29b-3p, mmu-miR-182-5p, mmu-miR-708-3p, mmu-miR-96-5p, mmu-miR-28a-3p, mmu-miR-743a-3p, mmu-miR-665-3p, mmu-miR-743b-3p, mmu-miR-29c-3p, mmu-miR-29a-3p, mmu-miR-325-3p, mmu-miR-345-3p

microRNA set: Luzp1
